# PRAZOSIN HYDROCHLORIDE

Organism: Homo sapiens
Source: Harmonizome dataset DGIdb Drug Targets 2026
Set type: drug
Association: protein-drug associations by data aggregation and curation
Measurement: association by data aggregation

Genes (10):
- TNF (tumor necrosis factor)
- RAD54L (RAD54 like)
- ADRA1B (adrenoceptor alpha 1B)
- ADRA1D (adrenoceptor alpha 1D)
- ADRA1A (adrenoceptor alpha 1A)
- POLK (DNA polymerase kappa)
- KDM4E (lysine demethylase 4E)
- HSD17B10 (hydroxysteroid 17-beta dehydrogenase 10)
- GMNN (geminin DNA replication inhibitor)
- CYP3A4 (cytochrome P450 family 3 subfamily A member 4)

Link: https://dgidb.org/results?searchType=drug&searchTerms=PRAZOSIN HYDROCHLORIDE
